Disease: cherubism 1
Species: Homo sapiens
Database: Rat Genome Database disease ontology annotations
Description: A cherubism that has material basis in heterozygous mutation in the SH3BP2 gene on chromosome 4p16.3.
Identifier: DOID:1856
Synonyms: CRBM; SH3BP2-RELATED DISORDER
Parent terms: is a autosomal dominant disease; is a cherubism
Evidence codes: IAGP association of genotype and phenotype; ISS sequence or structural similarity

Genes annotated directly (1):
- SH3BP2 (SH3 domain binding protein 2): IAGP from ClinVar; IAGP from OMIM; IAGP from ClinVar PMID:11381256; 6 more
